Organism: Homo sapiens
Source: GTRD 20.06 (part 4 of 6)
Method: at least one ChIP-seq meta-cluster of the factor in the promoter, -1000 to +100 bp from the transcription start site

Bound genes, continued:
SPR, ENSG00000064489, CLIP2, DNAJC3, DBIL5P, RPS2P32, LRP12, ADK, ZNF398, SNRPD1, COQ8A, ZBTB10, LINC02987, ORC1, ZNF710, SIRT6, ZNF630, CCDC148, ENSG00000176124, ASCC1, PDXDC1, WDR33, MARS1, CALHM1, NKX2-5,
LINC01504, SLC11A2, ZC3HC1, ARL15, RPL7, ENSG00000227925, SNORD49A, SH3PXD2A-AS1, MMP17, ENSG00000257512, MMAB, TSC22D2, MINCR, ENSG00000263293, RTRAF, PYROXD1, PPP1R42, MNMIP1, RNU6-622P, ZNF616, ARRDC1-AS1, MYO1B-AS1, TCAF1, AC008403.3, MATCAP2,
ZNF160, CLDND2, UBE2G1, UBE2Z, GLYATL1-AS1, OPA1, COX14, WDR11-DT, ZWILCH, METTL3, RTEL1-TNFRSF6B, LINC01128, RRAGC, AC005779.2, ZNF385A, LOC100288637, RNF139, KRTAP10-12, GNAQ, PCDHA13, SLC25A14, TRAF5, PIN4, AC080188.1, FAM88B,
TSSK2, ENSG00000182109, NAGLU, ENSG00000224086, ENSG00000279086, ZNF16, CPSF4, ENSG00000159239, MAIP1, MPV17L2, CHRNA9, NECTIN2, MIR4434, ENSG00000248334, RNU4-90P, GATA2, LOC440180, NCAPH2, CYTH3, EIF2B4, ACVR1C, ALKBH6, AC017100.1, ATP10B, KIF9,
WDR5, AXDND1, ZFP36L1, CEP57, RBL1, CDC20B, IMP4, LINC01287, AC022395.1, HFM1, SLC7A6, AC010907.2, TAT-AS1, YIPF3, FRMD6-AS1, PHTF2, ENSG00000226644, AL160411.1, MIR6799, CMTM7, GTF2A2, AL133343.1, POMGNT1, ENSG00000204060, AL158152.2,
ZFP82, AL157904.1, RNF34, UNC119B, ENSG00000214546, SOCS4, LOC100129573, ENSG00000258457, RACK1, AC074050.2, LRRN1, NGDN, OIP5, AC103952.1, SMARCA2, HDX, RALGAPA1, PFKFB3, LSR, THSD7B, IGLV8-61, MTND4LP21, CD63-AS1, KCTD8, CEP162,
POLR2H, SBNO2, CARMIL3, TRMT1, IGF2, ZBED6, ZFP3, BRCC3, TRMT2A, ERI2, WRAP73, ABHD13, ENSG00000223519, SPCS2, CYP46A1, DHRS4, MSLN, LRIG3, AL390816.1, GXYLT1, TTC14, DSC2, NCALD, MIR4634, DYNLT4,
ENSG00000234076, NDST1, ENSG00000270354, THAP2, CWH43, MOB1A, ITGB2-AS1, USP27X, SYTL1, TFDP1, ENSG00000260113, ZNF585B, RPL19P13, ENSG00000156273, DUSP1, RUSC2, SH3PXD2B, YOD1, AKIP1, MRPL36, FAM120AOS, HSF1, KCND3, SP100, ENSG00000198948,
C15orf40, MRPS14, CYBRD1, COL4A2, AC002511.1, ARPC1B, CRB3, PRKAR1B-AS1, BEST3, ENSG00000250332, SPEF2, CRBN, IPO8, HAR1B, HABP4, ZNF287, TEX38, ENSG00000227685, GDPD3, ATP8A1, SEMA6C, ENSG00000259132, FUOM, SNF8, CSRP2,
AC016876.3, LOC101929073, GPI, MTHFS, HSD17B1-AS1, QNG1, ENSG00000258186, ENSG00000242097, VPS11, KIAA2013, GLT8D1, ENSG00000226200, PDCD2, EIF4H, NUDT6, STEEP1, MIR4664, LAMC1, USP40, RPGRIP1L, FGD5P1, GSAP, RRN3, ENSG00000255308, NUBPL,
ENSG00000254762, HIPK2, CSRNP2, BLM, RHEB, BKGD, ENSG00000283179, ZNF818P, SHISA5, MED4, H4C8, AL161772.1, ATF2, ENSG00000229598, DARS1-AS1, ENSG00000235522, SOX21-AS1, COMMD4, CMTM6, PSMD13, TMEM121, H2BC2P, GPR75, PRPF19, ID1,
ENSG00000225650, ENSG00000255144, MAN2B1, RABEP2, PCBP1-AS1, DPY19L2P2, ENSG00000280607, LTBP3, SLC39A4, ENSG00000254496, HLA-F-AS1, ENOX1, ARHGAP44, AC093248.1, AAMDC, IKZF3, NDUFAF1, UBE2D3, MIR5684, AC005288.1, KBTBD6-DT, ZNF638, LINC01446, SMG1P1, TTPA,
LOC101928401, ENSG00000204860, RINT1, MAP2K2, ENSG00000275198, DYM, CCDC137, CYB5R1, KMT2C, ENSG00000270655, HAUS1, MORN2, SERHL2, PDIA3, GTF2IP12, LRRC45, POGLUT2, TXNDC5, WDR59, SRGAP1, SDK1, C1orf210, GUCD1, DPCD, ENSG00000283332,
CACNG8, SLC1A5, PSD, NOD1, LDLR, UCP2, SNORA22C, BIN2, AP1G2, CHTF18, CPNE8, SIAE, IL12A-AS1, RORA-AS1, ENSG00000245694, RPL13A, HDLBP, TFIP11, MIR4458HG, LINC01145, CDH11, ENSG00000277542, PRH1, RGS3, RNA5SP69,
CYC1, SLC12A5, FCHO1, C17orf58, ME3, THRSP, ENSG00000241990, NUMBL, SNORD15A, CAMKK2, CHST14, ENSG00000264070, ARRDC3-AS1, DHX29, FAM13A, NCOA1, FOXP4-AS1, SAMMSON, PCNX4-DT, ENSG00000237298, NT5E, OSTM1, AC130343.2, AL121672.1, ENSG00000276141,
TUBGCP4, ALG2, ENSG00000277013, KPNA2, DSP, TSSK3, FBXO16, NFKBIL1, IRS2, PABIR2, GLI2, AP000873.4, ATP13A1, HSPA5, B3GALT9, UQCC3, ZNF470, MAF1, ATP6V0C, RENBP, ENSG00000258957, WHAMM, AGRN, FECH, LYPD6B,
RAE1, NKAP, HMGN4, ADAM15, HCN3, CDH18, ARF3, SNORD4A, ALG11, POC1A, YLPM1, WDR1, TEAD1, TUG1, TRUB1, INPP5K, LOC101928053, ITGB2, ENSG00000280852, C2orf72, NRXN3, API5, NPC1L1, ZNF155, MINPP1,
HNRNPC, CCDC12, WNT7B, ARID3A, CRYZL2P-SEC16B, CASP8, TLK2P1, PSME4, SMYD3, RPL31P32, ENSG00000283234, SRPRB, SLC12A2-DT, PPP1R3D, GABRB2, GOLPH3, ENSG00000225979, TRMT10A, PKIG, ACOT2, MIR4500HG, DAXX, ENSG00000224465, ENSG00000234142, AC007620.2,
AP001062.1, SRFBP1, RSF1, RORC, CSNK1G2, MIR455, CDKN2D, ANAPC13, RGS20, ENSG00000249786, LAMTOR1, MIR1291, POLR3GL, ENSG00000231793, NCKAP1, RAB11FIP3, AC093152.1, PIGT, MIR548AW, RWDD2B, STX1B, AC107294.3, NBN, RPS24, CNGA4,
SNAPC3, RNF130, ENSG00000258728, MDFI, RASSF8-AS1, TNFRSF14, NFIX, ROMO1, SLC39A7, NPSR1-AS1, XYLT2, TLCD1, ENSG00000230091, CD300A, SH3BP1, PDCD2L, KBTBD11-AS1, PLK2, ABCD3, NUP85, MPC1, PTPRS, CHTOP, CEP89, BBIP1,
DDX11, OSGEP, RNA5SP349, NUAK2, SLC16A14, RAB12, RPAP2, RPL10A, EPM2A-DT, FLJ13224, GOSR1, AC026471.1, DOP1B, TMEM80, ZNF669, LRR1, ENSG00000124224, TRAPPC11, AC100835.1, MTMR2, LOC100128906, ENPP3, CCDC97, TGIF2, ENSG00000229497,
IL1RN, RNU6-146P, TCEANC2, RPL34, SAG, ENSG00000274346, GATAD2A, ENSG00000249283, TRMT9B, TULP4, EXOSC4, AC132872.1, FDXACB1, ZBTB18, ATP9A, VPS13D, AC009743.1, USP34-DT, MUTYH, TMCO1, UBE2L5, LNCMB2, C19orf38, SNAI2, RUSF1-DT,
ATP2C1, ENSG00000115239, CARMIL2P1, SMDT1, PFKFB4, LOC115308161, Z95624.1, ATG14, SLX9, TRAK2, ALOX12P2, IGFLR1, SNRPC, HMGXB3, GOPC, CARD11-AS1, LOC105371430, CEMP1, ENSG00000238755, ENSG00000253695, SNHG15, NUMA1-AS1, ZNF75D, ENSG00000278952, ENSG00000213368,
RPS10-NUDT3, ZNF436-AS1, GRIN2D, LEF1, LINC01581, DNAJC2, CEP128, SCAF1, WWC2, LHFPL6, SUOX, TP53, NUDT19, ARHGAP27, ZNF8-ERVK3-1, POGK, CERS6, PLAC1, MSL1, PARD3B, USP7, TRAM1L1, CD37, GABARAPL2, INO80B-WBP1,
CENPBD1P, RPS6KB2, ST8SIA6, LINC00629, WDR46, MRAS, TMEM222, GGT7, DNAAF4, BRMS1, RIC1, CAMSAP1, HES1, DGAT2, SUCO, ENSG00000260669, RPL23AP79, CZIB, LINC01692, SCGB3A1, ZNF236-DT, PPP1R8, SMPDL3A, ENSG00000254670, THOC5,
IRAK1BP1, RIPOR2, ZIK1, CCT7, RPS17P2, VPS72, LCORL, VCPKMT, MTF2, SUGP2, TMEM70, CFAP263, ENSG00000259424, NEK8, AC074044.1, KDM7A, NSFL1C, SNRPF, NUP205, ZMAT3, NPEPPS, IL20RA, RNA5S6, ELF3, MEIOC,
RYR2, LINC00635, UTP15, AC005225.2, FSD1, LOC647132, HERC3, CD274, RASSF10, MON1A, ISG20L2, ELP4, RPL15, ZBED1, TEX13D, SDR42E1, CWC25, ZEB2, TRAF3, MLYCD, CCDC3, GSTO2, TANGO2, KNDC1, SH2B2,
RFX3, PRICKLE1, BACE1, ZFR, SEMA4A, SGSM1, LINC02482, SLC30A4, SMG7, SNORA62, CNIH4, CLIP4, HEY2-AS1, HAUS5, FHIP2B, EGLN3, ZNF132, MROH5, RUBCN, ATG4B, CKAP4, MAP4K3, MCOLN2, AC087257.1, ENSG00000237130,
CDH24, RC3H1-DT, PPARGC1B, ENSG00000163156, ARPC3, ENSG00000248448, NEDD8, EPHX2, NELL2, LUC7L3, LACTB2-AS1, CBX5, RAP2A, ENSG00000214369, ZNF165, EEIG1, AC104411.1, IL23A, SNHG3, AC004233.1, PFKM, FAM41C, AKNA, SAP30BP-AS1, ME2,
IL18R1, SHROOM3, MAEA, DNAJC9-AS1, ZDBF2, LMO7, AKAP7, SUPV3L1, CLVS2, LIN52, GPHN, AP000911.1, RPL21P56, ENSG00000271849, RPL5P18, AL117332.1, ITGA6, LOC105379051, ENSG00000177173, CNST, SLC6A11, RNU2-51P, CFAP251, INTS7, ALG1L10P,
RPL34P35, SYNGR2, TTLL1-AS1, RCN1, SYCE1L, HCCS-DT, AC098934.4, GALK2, DBP, HK2-DT, MKNK1, BICRAL, A1BG, ENSG00000226314, FRRS1L, CFAP68, ENSG00000271040, PITHD1, ENSG00000258168, CEP112, MRPL3, ENSG00000272869, BRCA1, NIPSNAP1, ZEB1-AS1,
B3GNT4, LINC02453, UXS1, CLNS1AP1, TMEM248, GPR157, ANXA2R, GRB2, AC110011.1, MAN1A2, MSC-AS1, PDGFB, HS3ST3A1, ZNF292, MAPKBP1, RAF1, TP53TG1, ARF5, LOC124903031, ENSG00000255992, TBCC, AL445237.1, LIAT1, FRMD4B, DXO,
NANS, ZNF544, SCAANT1, SLC12A6, TSR2, ROR1, AL360182.2, MROH7, SNORA78, RPL35, GTF2A1L, PCGF6, NUDT16, ENSG00000272967, FOXO3, RPL10P13, LPCAT1, ZNF542P, COIL, PITPNB, REEP3, AC233992.3, NDUFA12, ENSG00000230005, ENSG00000264958,
OTOAP1, TRIM39, SMC2, NDUFAF6, RGS9BP, PPM1K-DT, ENSG00000248444, DIO2, ENSG00000226419, ENSG00000215006, ARMC10, DDX60L, AL353803.4, BRMS1L, ZNF536, BTBD1, OR10A3, ENSG00000230530, ZNF774, MAT2B, ENSG00000252989, CHKB, PTGES2-DT, AL365436.2, TCF4,
FPGT, SNORA48, JMJD6, IL12A, ZNF365, SUFU, APOM, VAMP8, NOS1, ERAL1, AL590408.1, RIOK1, FAS, AC096920.1, ENSG00000274170, DPY19L3, EFCAB13, PDE4D-AS1, ZFYVE27, PTPN23, ENSG00000237206, ENSG00000225122, IGKC, MAP2K7, CXCL3,
TMEM223, VARS2, H3C8, PRCP, PIGF, GORAB, SPRYD7, FAAP20, ZKSCAN8, LLPH, SVBP, ADORA2A-AS1, SLC30A10, PIERCE1, PCGF2, HPS1, RPL41, WLS, GMEB2, CIAPIN1, ENSG00000254779, SNX30-DT, CDC42SE2, ENSG00000228620, TTC21A,
ENSG00000202415, ENSG00000266997, TMEM68, ENSG00000238045, SF3A3, AURKB, UGT1A6, LIMS1-AS1, C5orf63, AL162171.1, WSB1, AP001267.4, SLEAR, ENSG00000244211, ENSG00000266885, MACROD2, UGCG, IZUMO1, ANKMY1, TLE7, SNORD104, WDFY1, EFNB1, SPESP1, DZIP3,
LOC124904546, RNU5E-6P, RNA5SP528, SEPHS1P6, HLA-B, SHISA2, FAM234A, ZNF706, RNF6, ENSG00000277957, ADGRA3, GPN3, DRAM2, ADH1C, MCF2L, SNX10, NDUFS6, ZBTB44-DT, EPB41L1, ZNF324B, RBM15, KATNIP, AC115618.1, Z95114.4, INSIG1-DT,
WDR73, MIA2, AP3S1P1, ENSG00000237854, VPS26B, LOC105372165, BOLA1, BAZ2A, TSEN2, PANK1, LYSMD4, LIN7B, RTL10, SEC14L5, MBL1P, GUK1, AC027348.1, ZBTB7B, PSME3, PURB, ENSG00000241556, PSMD11, JADE1, NKIRAS2, ENSG00000158169,
ACAD11, SENP5, SNX33, CNEP1R1, SLC2A8, RPAP3, RNU4-2, SIVA1, ENSG00000229338, ALG14, LINC02593, ZNF283, PIK3R2, SHROOM2, TMEM94, JAK2, PIGU, MIPEP, CALCOCO2, BARX1, NRIP1, CFAP157, ENSG00000265818, SIPA1L2, RFK,
PLD3, SERPINH1, ENSG00000214145, SMPD4BP, HMBOX1, ENSG00000213430, UBL7-DT, FAF1, KIF22, SGCE, SEPHS1, ARL4A, TIMM9, PICART1, ENSG00000280331, ENSG00000269590, APH1A, LOC124902076, ENSG00000255909, CHML, SNORA21, LINC01271, FGD6, IQSEC3-AS3, RIC8A,
FOXK2, ERI1, ZBTB12, DGKH, ENSG00000261071, FBRSL1, URGCP-MRPS24, METAP2, DHRS4-AS1, STRAP, TOMM20, LINC01376, MTX3, RHOBTB1, VIRMA-DT, R3HCC1L, KCTD9, ENSG00000230084, ENSG00000166848, ENSG00000255972, DCLRE1B, TAPT1-AS1, MARK3, FAM76A, ENSG00000241859,
ENSG00000237227, NOS1AP, MIR9-3HG, LRP4-AS1, EP400P1, PELI1, KCNAB2, POU6F1, TGFBI, ENSG00000250222, ASS1, ENSG00000251521, DNAJC14, HMGB3, PRNP, EEFSEC, ZNF511, PPM1A, GCAWKR, KIAA0040, DDX50, PTPN2, AL049597.2, PALS1, GSTCD,
RTN4R, PPP6C, RAB24, SDF2, BCAS2, GOT1-DT, ITPRIP, ENSG00000253981, ENSG00000267278, IGF2BP2, FAM171A2, KRT42P, INTS14, ENSG00000215440, PBX4, SPAG5, KCNN4, MRPL37, TMEM11-DT, BLOC1S5, ST20, SYDE2, RNU2-2, HCG25, MIF4GD-DT,
LINC00863, RMDN1, KRIT1, PPP1R12A, CAPN10-DT, CDKL3, ANKHD1, HMGB1P23, CD276, ENSG00000258466, LOC124902108, ANKRD13B, AC022144.1, IGHV3-57, HLTF-AS1, ENSG00000236258, AL590714.1, TCTN2, ENSG00000233848, AC084018.2, NPR2, XPNPEP2, PWWP2A, GFER, TLN2,
ENSG00000259244, ADCY9, SYK, TSPAN14, ENSG00000278962, FAM53B, GPATCH2, TMEM14C, KLF10, AC128687.2, LINC01436, SPEN-AS1, PAQR4, SGK3, VPS51, SNAP25-AS1, SOST, DNAJC30, LGR5, TWF2, SUMO2P12, AC100778.2, ZER1, YPEL1, PKN2,
RASGEF1C, LOC124904580, ENSG00000231335, ENSG00000259595, FLVCR1-DT, EPS15L1, ACVR1, CTPS1, LRRC9, ENSG00000241879, ZNF491, TAPBPL, LOC100289230, ZEB2P1, SMNDC1, BMP8B, RPRD1A, TTC23L, SLC16A5, DET1, AL138762.1, ENSG00000228283, MEIKIN, FOXM1, LINC02280,
ZNF610, USF1, WEE2-AS1, ENSG00000253477, ZNF879, RPL36A, SULT4A1, USH1C, ZSWIM5, LCLAT1, ERAP1, ARRDC1, ENSG00000234928, ANG, TAX1BP3, BOK, LRRC20, PRANCR, ENSG00000229539, RNU4-62P, CHCHD2P5, PTGER2, MED15, SLC5A4-AS1, U2SURP-AS1,
KLHDC8B, RBM22, NDUFC1, ENSG00000170919, TMEM18, CGNL1, AC114956.3, VAMP5, DNAJB9, ENSG00000278861, LINC01990, ENSG00000233850, DNAJC10, DNM2, ZNF687-AS1, HINT1, TNFRSF1B, PRUNE1, ABL1, MCMBP, NOTUM, LPCAT2, LINC00680, DESI2, ENSG00000215878,
HMGB3P22, ANKRD24, SPRY4, RPL34-DT, ATP5MC1, AC139768.1, SLC38A1, AC120114.2, DDX18, ENSG00000241095, BMAL1, CA13, LPCAT3, CAPG, GDI1, ENSG00000196826, CALU, SELENOW, PCK2, PMM1, FAM227B, IRF7, METTL9, SMIM3, TRBV4-1,
OR8B4, AC008799.2, DHX33, CTDSP1, DAB2, BORCS7, SPAG7, ENSG00000280369, FAM32A, ZNF850, PPP2R2C, TRIAP1, HPS5, FDFT1, ALKBH3, LYPLA1, VPS33B-DT, PTDSS1, AC010761.5, JAG1, NUDCD3, PTPRA, MIR1302-3, CDKL1, AC010223.1,
JUNB, SSC4D, IBA57-DT, MICALL2, PPID, CCND3, ENSG00000228393, ENSG00000229023, AC002094.4, LOC124904972, ENSG00000214900, TSSK6, TRAPPC9, NUP58, DUSP11, ENSG00000259826, EPB41L2, PRDM15, LY6S-AS1, DDX21, FBXL16, CYP20A1, FTO, BBS5, RIOK3,
NCKAP5L, HS2ST1, KRT17, LIPT1, ENSG00000255377, TTC31, PYM1, TPCN1, ENSG00000255507, FBXW9, SEC23A, ENSG00000172186, AL133520.1, UBE2J2, SLC25A11, ZNF311, ZBTB22, MIR596, VCAN, UBXN2A, ST3GAL4, TAF1C, JAK3, RPS23, ZKSCAN1,
NPDC1, ATP6V0A1, ASXL2, XAF1, AL109811.4, NR4A3, ADD1, COX7C, CLIP1, ATXN7L3-AS1, ZBTB41, RNF215, BSN, FUS, PPIA, HTRA1, KCTD16, HCLS1, THOC1, LBH, GNL3, CAMK2B, RBBP6, AC104564.4, AL161729.1,
SACK1G, TJP1, PTPA, FMC1-LUC7L2, BAHCC1, LOC105379109, ENSG00000281741, ENSG00000261029, ZNF114, AC004908.2, WHRN, PCCA, ENSG00000245958, ZNF613, COQ9, ZNF460-AS1, TIMM13, TPM2, LY6G6F, ENSA, CDCA4, MIR4453HG, ENSG00000276868, CSTF3, LAMC2,
CHI3L2, ACAT1, SHROOM1, BTBD10, ENSG00000226472, SAMD15, AP1AR, RHBDD2, SHLD2, AL162386.2, TALDO1, RALGAPB, NAIF1, CHMP6, KRT10-AS1, KRT18P55, PPFIBP1, NPAS2, TMIGD3, LINC02882, ZBTB24, HLX-AS1, ENSG00000264538, SEMA6A, UBE2E1,
MYBL1, TMEM63C, AKAP1, KLHL5, TTC38, ENSG00000203321, ADGRE5, SULT1C4, NOD2, DPY19L2P1, AC083906.3, AZU1, ZDHHC23, ST7-OT4, ENSG00000196205, KIF2A, AL020997.2, CAPN1, SPAG6, CENPA, CEP131, ENSG00000282836, FAAP100, RAPGEF2, DFFA,
SMIM15, ENSG00000254893, MTND2P8, ENSG00000260572, LDHB, EXOSC9, ENSG00000229237, TWNK, SPPL2B, SPAG4, ACLY, MRPL47, SHOC2, POFUT1, FXYD3, STOML1, CCDC181, STRN4, HSPG2, TK1, LNP1, SDHAF1, CHAF1B, VEGFA, AL512625.2,
ZFP69, NALF2, COQ6, DMKN, LSM8, MTFR2, SPEF1, MIR193A, SNHG19, ARL2, MYO1E, SELENOO, SLC30A5, HM13, ANKRD11-AS2, DIABLO, ZBED3-AS1, SP140L, ENSG00000254973, EPG5, ZNF654, SULF1, AC009570.1, B3GALNT1, MAP3K9-DT,
CDC42, ABHD14A-ACY1, NSA2, CCNT2, TMOD1, ENSG00000280530, RNU6-1147P, ENSG00000267228, UMPS, WNT5B, FRG1, NOC4L, SAMM50, AHCYL2, ENSG00000227953, PPP1R14B-AS1, ENSG00000253961, CHD7, ENSG00000231079, SLC12A5-AS1, RELL1, LINC02831, ENSG00000246095, ENSG00000256591, COL8A2,
RAB3GAP2, LINC01409, MIR4522, MAFG, EDARADD, SPPL3, WWP1, PSMC2, CCDC91, AC005786.2, CCR5AS, UBA1, NDUFB2-AS1, HIGD1A, AC004466.2, ITM2C, SHLD1, HPF1, GMPPB, DTX4, ENSG00000229609, TMEM169, ENSG00000218213, HSD17B6, AP3D1,
SSH2, PARP2, AL121906.1, PAPSS1, COX5A, FLNC-AS1, RPS19BP1, ENSG00000272205, SLC25A25, VPS37C, CCDC77, SNORA24, TICRR, B4GALT1, HMGA1, HEIH, ENSG00000233825, AC005562.1, ANKS3, AC099811.5, LAIR1, RBM4B, MIR4754, LOC105372710, MTHFR,
WDR26, CEP170, NAT14, STUB1-DT, MMS22L, SLC25A23, PTP4A1, KRT7-AS, ADNP2, SLC38A12, CLDN34, EPM2AIP1, ENSG00000227671, TRIP10, AC009133.4, PIGM, TYK2, ENSG00000271380, FUNDC2, CRCP, CHD1, RTN1, MIEF1, ATG10, GLYATL1,
ARL5A, TDRD5, OSER1-DT, TARS1, GPR137C, ENSG00000251273, SLC6A15, TRAJ60, MIR4716, AZIN2, ACOX1, NR1I2, ALKBH3-AS1, ENSG00000257847, KRT8, AC061961.1, ENSG00000224187, PES1, AL121929.1, ADPRH, MPV17, TRIM56, FRMD4A, ENSG00000223746, ZNF717,
ENSG00000225652, TNFRSF11B, AHRR, PSMD8, GATA3, INPP5D, TMEM106B, LIN9, VPS8, AC024651.2, ATG7, CSGALNACT1, AC022154.1, SPSB3, SHF, RAB7B, LARGE2, AC022113.1, NFYC, VARS1, BOC, GPBP1L1, LOC105371335, USP37, B4GALNT4,
PIGK, LINC02367, CDC42EP1, ENSG00000274430, ITGB1-DT, AL121761.1, NDUFA10, NAPG, RNF2, VPS37B, PBK, PRSS30P, AC026691.1, ACTR6, ADGRF3, CETN2, ASB16-AS1, PDZPH1P, PARP1, ICA1, SH2D2A, TEX41, AC084809.1, ENSG00000266794, SLC25A5-AS1,
LKAAEAR1, AC008443.4, DLEC1, PSEN1, PHF1, ID2-AS1, DOCK5, TRNAU1AP, DNAI4, SAT1, LINC00689, ENSG00000276991, FARSA, CHMP2A, LINC01815, ENSG00000229068, IL6ST, TAFA2, KIAA0753, APEX1, EFHD1, WWC2-AS2, INTS1, POLI, ATG4A,
TRPC3, LOC124900564, RALA, ZNF202, GPSM2, UBQLN2, SARS2, FBXO40, EPRS1, GLYR1, ZBED4, MAX, MCAM, RNF185, TOMM20L, LINC00619, HSPD1P7, ENSG00000242198, INCENP, EIF4A3, MSMO1, PI4KA, L3MBTL4, CNIH3, DSCC1,
ENSG00000259899, AL136172.1, REEP6, RCOR3, COSMOC, LOC105375875, AL359711.2, EEA1, PKNOX2, ZC3H7A, MSL3P1, RIMOC1, ENSG00000232963, C19orf12, AC009163.7, CLPS, CSNK1E, AL137802.2, ENSG00000133961, SDHAP4, GIGYF2, SSR4, ADGB, TENT4B, GPD1L,
PPOX, CREM, ROCK1P1, Metazoa_SRP, CHROMR, TRAIP, CENPC, LINC01779, RPS14, GPRC5C, DHFR, PTTG1IP, SPIN1, CCDC9, F2R, SLC2A2, TM2D3, RPL27P6, RCE1, KIAA1210, DLL1, GTPBP1, CATSPER2, PYCR2, DVL1,
ENSG00000270761, SPACA6, ENSG00000237849, ZRANB3, TOB1, ADAP2, HSPE1, IREB2, ZFYVE16, ENSG00000274874, KLHL42, MEMO1P4, CT75, NBPF3, PACC1, SETBP1-DT, ENSG00000270815, TNFRSF10B-AS1, GSTM4, LINC01508, ZNF426, ENSG00000272721, AC138932.2, AMZ2, TFAP2C,
SLC25A46, PDS5B, NKAPD1, ZNF835, HDAC10, SLC35A2, AL445584.2, VIPR1, CIBAR1, LOC441887, TRIM17, ZNF658, POLD4, IGF2BP3, AC087289.2, SSPN, ENSG00000258653, RBKS, AC010997.2, WDR53, NR3C2, RNF150, LRRC23, IKBKG, TAF15,
SRSF2, WBP4, ENSG00000267477, NOP58, NUP54, AC106799.1, IL13, PDIA4, MIEF2, CBR3, MIR4505, AGTPBP1, ZSCAN29, SYCE3, PLA2G12A, ENSG00000267852, APEH, LRRC56, GPR146, MTCO3P12, NCAPD3, TNFRSF10B, WDR6, PGAP2, RPN2,
PTPMT1, CEBPA-DT, MIR130AHG, MXD4, CCDC85C, ACTR3B, DNAJC18, FBXL15, CCDC47, NEUROG2-AS1, C12orf74, EXOC3L2, TNFRSF19, CDK4P1, ENSG00000280233, AC104623.1, AL139424.1, PSMD9, SEC24A, SKAP2, PABIR1, PGGHG, ENSG00000245322, TAF1A, RTEL1,
ENSG00000271576, ENSG00000232098, AMBRA1, DDX39B-AS1, LRWD1, LINC01285, CLEC4OP, TMPRSS6, ENSG00000267082, AL139142.1, ENSG00000255254, ENSG00000233639, MIR4757, ENSG00000257155, AIG1P1, ORAI1, INCA1, ENSG00000283016, LOC124900557, ENSG00000222744, AC022098.2, LEFTY3P, FAABTP, RAVER1, KANSL3,
NFE2L2, PELO-AS1, EIF3F, APBA1, CDH17, RNF138, PSMD7, ENSG00000197182, AL139286.2, KLHDC10, TARBP2, CHRNB1, SAR1A, NXPE3, FRAT2, SH3YL1, PPP2CB, IFT20, AF131216.4, HOXA10, VIM-AS1, GRID1, KANSL1-AS1, RPS10P6, UBA6-DT,
CU104787.1, ENSG00000271335, ENSG00000283143, UIMC1, ELOA, MIR4300HG, PYCR1, LOC643014, MIR5787, CT69, PITPNM3, ENSG00000257433, RAB1B, CADM2, ZDHHC2, XBP1, MMP23B, COL11A2, MEF2C-AS2, ENSG00000251670, PARK7, TIAL1, LOC124904114, BBS4, RPSAP31,
ENSG00000272853, F8, ZDHHC5, SRCAP-AS1, BLOC1S2, TBXAS1, ITFG2-AS1, HNRNPD, SPEN, LOC124906382, HSD11B1L, LCDR, ENSG00000250645, ENSG00000280717, PPP4C, SEH1L, FKBP1A, SMC5, RN7SL525P, CDC42SE1, GNL1, JPX, CERS4, HRK, RIPOR1,
ENSG00000229357, N4BP2L2, PYGO2, PRKCE, TYSND1, TYMS, EGFR, MPHOSPH6, KRT8P12, AC022007.1, BBS9, ZNF691, LOC101926907, OSBPL11, ENSG00000265015, PTBP3, IDI1, TAF5, CCDC28A-AS1, SCMH1-DT, NEDD9, WDR11, TLR6, CCDC9B, AP002907.1,
AMDHD1, CPT1C, AP001453.1, ENSG00000271099, RPS23P9, APC2, FPGS, LDHA, MIR4530, ITPK1-AS1, ENSG00000271991, EFNB2, TNFSF12, PSMD6, TMBIM6, HAT1, DECR1, PI4KB, SAP130, ENSG00000272645, KANK2, CCND3P1, LENG8-AS1, GNGT1, NUP133,
CGA, DCAF13, CCSAP, TOMM40, POLE2, H4C11, KCNQ5, RPP40, ABCA17P, FOXP1, LRP3, TEX22, NCSTN, TGFB1, NR1D2, BEX4, AKR1D1, EIF2B1, SRCIN1, ENSG00000261575, AC135178.4, TSC1, LOC100533852, RBM23, SART3,
LZTR1, ENSG00000232298, LOC101927993, COMTD1, BTRC, ALOX5, PITPNA, CENATAC, ZNF699, EBLN3P, FAM174A-DT, CHMP1A, SLC7A11-AS1, NBAS, VEPH1, ENSG00000224411, HEATR5B, HNRNPM, PARD6B, UTS2B, S100A1, MARCHF2, KREMEN1, CIBAR1-DT, ENSG00000251569,
EPCIP, MCRIP2, PPP4R4, ENSG00000258427, KLHDC9, MTND3P23, ZNF696, PISD, VPS41, AL590787.1, SBK1, CAPNS1, SMYD4, AL589935.1, AC034102.3, SLC27A6, HOXB8, IL22, RN7SL141P, TBCD, NKAIN4, AC022001.3, OGFOD1, LINC01139, SACK1E,
WDR37, CNTRL, RN7SL44P, MORN4, FAM149A, HNRNPA2B1, STARD5, ARHGEF10L, DENND6B, SACK1C, WDR47, LOC124903256, CFAP184, RFESD, AC026391.1, TGFBRAP1, AP1B1, DMC1, NDUFA7, MNT, LINC02609, CCDC71L, TNIK, DIS3, VMP1,
UQCR10, PDE5A, TMEM132E-DT, CEP164, INSYN1, VPS13B, MRPL34, ENSG00000260927, GOLGA1, RN7SK, CFAP418-AS1, SMIM1, MXI1, PINX1, AC020658.4, SPATA33, ALDH1A2, WASL, PAX8-AS1, HDAC6, C9orf40, GTF2IRD1P1, KPNB1, ENSG00000169084, UBXN8,
RRBP1, MBNL3, CAMKK1, FAM133B, SOCS7, C6orf52, ARMCX4, KLHL36, Vault-3, MIR4314, TVP23B, CHST3, RABL2A, LINC01097, PFKP, LATS2, LPIN2, RN7SL555P, MISP3, S100PBP, CHCHD6, ZNF843, GABARAP, KIF23, ARL16,
ENSG00000226054, GPR108, ENSG00000277922, CD8A, ENSG00000258513, MIR6737, C22orf46P, ANKRD44, HMGN2, SETD6, UCKL1, IL11RA, ZNF573, OR7E28P, MIGA1, TXNRD3, GATC, THBS4, STARD7, GSEC, KLF11, TESK2, SRR, ZNF148, LOC105372253,
PPP1CA, PAN2, DGKA, RAD21, SFXN5, ZNHIT3, KLHDC3, EML5, OTUD3, HP1BP3, ENSG00000228293, TNS2-AS1, TPRG1LP1, ARCN1, TFPI2, BTN3A1, DIMT1, TAF2, RNASE4, LOC105370654, NBPF15, SARAF, ENSG00000223475, UBE2E2-DT, ENSG00000280211,
CIT, NUP37, POLR2J, KLC1, MIR6759, PSMB7, ENSG00000224418, LOC101929536, ENSG00000244300, ISOC1, ENSG00000223353, MALT1, NCKIPSD, CRNKL1, CDC26, SLC19A2, METTL24, KHSRP, AC002310.4, TSC22D1, ENSG00000274879, WDHD1, DLX4, RALGPS1, BMS1P4-AGAP5,
ENSG00000267173, SPATA18, VBP1, NDEL1, ARHGEF19, TAPBP, LOC101927702, MED8, STEAP1, CHLSN, ZNF764, MED31, TMEM143, PTPN7, SPZ1, ENSG00000259080, EFCAB14, ZNF3, HJURP, WNK2, NALT1, ENSG00000180172, STK4, ZNF473, RPL3,
LLPH-DT, KAZALD1, AL031665.2, FOXJ3, LINC00504, ZNF568, IL2RB, ENSG00000270666, SLC18B1, AL645941.3, SPG11, F3, MTRR, MYL3, SRRM2, RPL18, ABCA8, PSME2, ENSG00000270708, HAS3, NUP98, JTB-DT, C19orf48P, IKBKE, UBAP2,
LERFS, GRAMD1A, PRKCA, CYSTM1, RGS13, RALB, EML3, PNRC1, SASS6, MYO19, PEX11B, NIPSNAP3B, CCDC171, AC012358.3, TGIF2-RAB5IF, CTNNA1-AS1, TXNL1, ZSWIM9, DRC3, GPCPD1, ENSG00000225741, CCDC88C, ENSG00000215447, LRRC8D, DNAJB14,
KMT5A, ENSG00000215237, EMILIN2, THOC6, RLN1, S100A2, CCT2, BICRA, MSI2, SDCBP2-AS1, ZNF551, AC016737.2, PPP3CC, ENSG00000224324, SLC35H1, RNA5SP244, MAD2L1BP, FXR2, IFT38, INPP5F, ENSG00000196605, AC103739.2, ENSG00000279690, EHBP1-AS1, CMC1,
ETHE1, R3HDM2-DT, C6orf120, ENSG00000259251, LOC101929566, AC073389.1, ENSG00000260404, MYO5B, TATDN3, CDH9, WIPI1, SLC2A4, LOC105372058, FMO2, UGDH-AS1, OIP5-AS1, EPN1, CACYBP, GART, MKLN1, PARP10, R3HDM1, MIR6813, FAIM2, PSMC5,
QKI, STPG4, UQCRC2, ENSG00000188185, HACD2, UPP2, NSRP1, SEMA3G, SH3D19, NLGN2, EBF3, B9D1, RN7SL346P, PRXL2B, CFL2, TMEM167B, AC140725.1, CYB5D2, IRF6, AC105935.1, XKR5, HILPDA-AS1, ALG10B, CHCHD3, KIF15,
POLR3K, ATXN2, AL158847.1, ZNF746, FAR2P2, LINC01270, RDH10, FAM219B, ZNF418, ENSG00000267416, PAK4, LRRC57, HNRNPLL, MACIR, IFT74, ZNF22-AS1, RPL21P122, ENSG00000250705, DPY19L4, C1orf216, ARHGEF17-AS1, XPOTP1, ERCC2, NLE1, DFFB,
ENSG00000267699, RN7SKP154, KANK4, FBXL9P, ENSG00000226330, HLCS-AS1, STT3A, GCFC2, EVC2, GVQW3, ZNF354A, FLII, LIPT2-AS1, TMEM129, ENSG00000274813, ABCB6, SOX2-OT, LAGE3, ENSG00000214559, SSR4P1, AL034548.1, ABCA7, MPO, ZSCAN23, ENSG00000267002,
ADGRG6, VWA7, ADAM32, NKAIN2, AL161669.3, CD109-AS1, ENSG00000272384, PPL, BAIAP2, NCBP2AS2, DMTN, MIR149, AQP3, SNX17, MRPL20-AS1, CCL24, AFAP1-AS1, TRAF3IP2, NDUFC2, CDK2, AFDN, ENSG00000267385, ENSG00000236021, IGFBP1, ENSG00000277112,
ENSG00000232175, LOC124903667, SNORA80B, CTSB, ZNF444, PSME3IP1, UBE2Q2P13, ENSG00000226864, FNDC3A, LINC00592, USP36, LRFN4, ENSG00000241350, PKDCC, MAGOH, FBXL4, EFCAB6, SREK1, ENSG00000271318, FUBP3, KLHL8, AC092143.2, ENSG00000214826, GPATCH8, RPL23,
SORD2P, KIFAP3, ABCF2, QTRT2, DERL2, SNORA2C, ENSG00000272710, FOXQ1, KIF11, RPS27L, AL445490.1, AP001429.1, KEAP1, ZNF566, MON2, SNX2, RNVU1-6, SMG8, CCZ1B, AC092800.1, ENSG00000280161, BTK, DENND2B, CBLL1-AS1, TMEM160,
SCO2, HDAC11, FRS2, RANBP9, ENSG00000213888, LYN, RBP7, DUOXA1, PTGES3L, H2AC2P, PLEKHG4, MIR548XHG, SEC14L1, RFNG, ZNF98, DHX32, SNRNP40, ZNF84-DT, UFSP1, NECAB3, CD47, C21orf91, TMC8, TMEM165, LINC00886,
AC009126.1, SLC27A1, BMP2K, LOC124904642, PMVK, TOR3A, TBCEL, TUBB2B, CDC25C, RNU6-826P, LOC100507053, CTDSPL, DOHH, C1orf198, TRIM14, SOCS2, DOCK1, IGFBP2, BAALC, LRRC78P, PRKACA, NPM1P39, CNTROB, RAB33B, IFITM10,
ENSG00000267446, RPS20P17, USP13, ENSG00000187481, ZNF799, GRHL1, ICMT, ENSG00000273432, EPPK1, GLI1, IZUMO4, LOC124902623, AL589765.4, CLPX, PLEKHF1, NCOA4, MAP3K3, GNB1-DT, SEC22A, PJVK, LIMS1, LOC105373974, TNFRSF17, ENSG00000265833, GAR1-DT,
AHI1, MIR210, TEF, DBI, MCU, AGO4, ENSG00000224311, ZNF57, BIN3, NDOR1, NUDT21, NAT10, AC067750.1, TNPO1, RPL7P13, TUBA4A, PSMG3-AS1, DPM2, ENSG00000220908, PCM1, L3MBTL3, PPP1CC, IER5, AC124290.2, COPG2,
ENSG00000233255, FXYD6, MMP14, PXYLP1, CIMAP1B, CAMLG, PDZD7, BLOC1S6, MIR34AHG, SNX1, TINF2, ENSG00000260219, LNCTAM34A, ENSG00000234689, IGSF9, LIN54, AARS2, CERT1, FAM86B3P, ARFGEF2, LBX1, BPNT1, LINC00550, POLK, ABCD1,
BAIAP2L2, TSR1, BOP1, AC106739.1, EEF1A1, TUBA8, EGFL7, H2AC9P, ENSG00000275634, CCDC120, AC095057.2, SNHG33, AC004801.3, TMEM191A, PECAM1, ZC3H15, RER1, LOC100419515, NLRC5, ASB6, EHHADH, NRM, DIPK1B, DYNC2I1, AC068987.2,
WDFY2, AL449423.1, SLC26A6, UBALD2, MARCHF3, SNORA24B, MTHFD1L, MDC1, FST, ACOT13, SPTBN4, LRG1, ZNF526, TMEM218, AKAP9, FAM111A-DT, TMEM184A, ENSG00000280300, CCDC34, PRKRA, ENSG00000258285, ANKRA2, GTF2B, ENSG00000283064, LINC02068,
CEP192P1, RNU6-619P, KATNAL2, SNORD60, CGB7, RAVER2, ENSG00000213300, ASCC2, ARL6IP1, VPS26BP1, CRAT, ZCCHC14, SGO1, PTPRJ, MAPK8IP3, ZNF143-AS1, SHTN1, CALHM6, ARVCF, ENSG00000261416, TRAFD1, ZSCAN20, ENSG00000229582, RN7SL824P, ZNF485,
ENSG00000256566, CCDC170, KDM5B, ATAD2B, TIMM22, TSPAN8, TTI1, SPRING1, RAD51-AS1, NIT1, ANKRD17-DT, NOXA1, AC022730.3, ZNF233, KSR2, ENSG00000255121, MAMSTR, MIR6892, CAT, MLXIPL, LOC124903931, ST3GAL1, HCFC1, NTPCR, MNS1,
BDH1, THNSL2, NOL3, RNU6-8, ZPR1, RPS5P7, PATZ1, TTC12, PIK3CD, CBX3, ATG16L2, KLF5, TRIOBP, NBPF1, MIR223HG, CCDC40, TUBGCP3, HACD3, PRAC1, BOLL, DHX36, Z93241.1, CADPS, MAGI3, PEAR1,
UBE2L3, CHERP, CACFD1, SNAI3-AS1, MMP25, TMX2-CTNND1, CR1, ENSG00000257564, ENSG00000258446, GGCTP1, SNRPD3, GSTO1, HNRNPU, CENPP, MFAP3, FZD6, MCM8-AS1, MS4A15, ITGA5, RFX5-AS1, ENSG00000240761, LONRF2P1, MST1L, TRAPPC13, TNN,
CDK11B, IFT80, ALG8, RPL10, S1PR5, ENSG00000259560, ADCK5, MCM8, MIR5094, BMPR2, EEF1D, FBLN1, TOP2A, SRSF12, FAM120B, CCSER1, ENSG00000234644, GPAM, EPHX1, ENSG00000225173, NFKB2, IFI27, PDCL3, LINC02901, FAM184A,
LCMT1, PATJ, MPHOSPH10P1, CALML6, PODXL2, SERPINF1, HENMT1, ENSG00000230310, MIR4734, BRD3, UAP1, AC110921.1, RDX, SPAG16, ZSCAN12, LOXL1, HSD17B4, RNU5A-1, JUN, ZNF205, VRTN, VSTM2A, HECTD2, PCF11, TRGV5P

Factor: ZFX (zinc finger protein X-linked)
